Organism: Homo sapiens
Source: Harmonizome dataset CCLE Cell Line Gene Expression Profiles
Set type: cell line
Association: gene-cell line associations by differential expression of gene across cell lines
Measurement: gene expression by microarray

High expression (413):
MAGEC3, CLEC1B, PLAC1, MAGEC1, CD74, RFX5, LIN52, ARHGEF2, CEP350, CRTC2, SLITRK2, TTTY5, ARHGAP30, POGK, UBD, SSR4, SPATA31D1, NR6A1, TOR3A, FBXO40, ARMC2, LAMTOR2, PATL2, CCR2, ULK4,
SCAMP3, VPS39, TNFAIP3, RNF34, TADA2B, AVPR1A, STX6, MAGEC2, ARPC5L, SACS-AS1, GCDH, ADAR, CLK2, SF3B5, RIOX2, FLAD1, MTMR11, PRKD3, ADCY3, UBQLN1, EIF5, IGHV3-73, TBCEL, NPL, MAPKAPK2,
TBC1D17, IKBKE, UBAP2L, CPXM2, GPR132, DENND4B, ICOSLG, SSR2, RUNX3, RNF4, KLF13, ZNF35, PLEKHO1, ZBTB37, SLAIN1, BRAP, PRRT3, MCL1, RNF31, CPNE6, ENPP6, ZDHHC18, ATP13A1, PBXIP1, C5orf47,
TMC6, IRAK1, ZCWPW2, USO1, SNAPIN, LAIR2, RBM46, PMF1, APOL3, GALNT8, ENAM, HLA-DRA, BTLA, SPANXA2-OT1, MPC1, RASSF5, DDX51, CALN1, BTG2, LOC100506272, ACBD6, RAMP3, ZNF140, GCN1, SH2B2,
CLEC7A, LCNL1, HCRTR1, LAG3, HAX1, MGAT2, TAAR9, GPR63, TRAF3IP3, TRMT1L, ELK4, PTDSS1, JCHAIN, LZTFL1, FAM215A, NLRP7, NLRP5, CAMKK2, ANAPC5, CALML4, NFKB2, INTS3, C21orf91-OT1, ANKFN1, PDYN,
STS, EIF2AK3, LOC100507462, CACUL1, INPP4A, SLC38A9, DAP3, PPTC7, IGKC, LOC400794, SEMA4A, GLMP, OXT, ZC2HC1B, FTHL17, ZBTB38, KRTCAP2, PIM2, PLEKHH3, PGBD2, VPS33A, PI4KB, CHRND, LPCAT4, ZNF200,
CNOT9, PSMD4, BTN2A2, CCR3, CD48, PHF19, TAFAZZIN, CBLN3, UTP3, NFX1, ATP8B2, RNF115, PRRC2C, FAM30A, TUBA3C, PMVK, PSMB4, FMO3, FAM209A, ZNF26, JTB, MALT1, GON4L, MYL5, TEX9,
STK36, LIME1, TMEM207, LINC00494, ERN1, LOC441601, INSL5, ALDOB, ZNF263, DSCR4, CHMP4A, CRHR2, WNT10B, ZNF189, MUC15, OLAH, TMPRSS12, FCRL2, OTUD5, FAM161A, EVC2, GARIN5B, GHRL, IBSP, ERP29,
LY9, ZNF583, HLA-DRB6, PYGO2, ELL, ATE1, GPRIN3, UBQLNL, POLN, IL23A, COL4A3, HLA-DQB1, REG1CP, VTI1A, CASP3, FHIP1B, TAPBPL, TARS2, TXNDC11, ALPK2, ZNF174, YY1AP1, DERL3, MTM1, PANX3,
SELENOS, TEC, PEX19, PDE7A, HECTD4, IL4I1, SLC8B1, CDC42SE2, NUBP1, DNAJC5B, ILF2, MAN2A1, ADGRE1, PASD1, GTPBP3, INSL3, NPFFR2, TSNAXIP1, TRIM69, PSTPIP1, TMEM39A, SF3B4, CHST12, ZBTB3, SLC25A44,
MRM1, ANKRD26P3, NOXRED1, TAF6L, SGK1, RPL10L, ZNF275, ZBBX, ITM2C, DUSP5, THEM4, DIABLO, IDUA, MSR1, DCAF4L2, LILRB4, RASA2, TTC21A, ASIC3, SLAMF7, MEI1, ANAPC7, FAM9B, VPS45, TDRD5,
MESP2, NOC4L, LOC100130700, LINC00327, MAGEB1, USP38, HRC, ISCU, ANP32E, TSEN15, VPS35L, EFCC1, USP7, CCND2, VAMP7, KCNT1, POGZ, TAP1, WAPL, CCT3, PRCC, OGFOD2, SLC25A38, KHDC4, ARHGAP4,
POLR3C, SWT1, MIA3, RCL1, PABPC4, NOL8, SPAG17, SPCS3, CYLC2, VPS72, SEC16B, IL12RB1, CXCL10, PRSS16, RPP14, ZDHHC15, FAM133A, PRDM1, GPRC5D, OXNAD1, FMR1, CPXCR1, ZNF257, MAGEA10, PAOX,
ZNF75A, MTMR1, PPP1R2, TENT5C, LAP3, GOLGA6L2, SPATA31F2P, FAM218A, FKSG29, U2AF1L4, SPOUT1, SMIM21, CHD4, HAPSTR1, CSMD1, KNTC1, JSRP1, CLEC4D, VPS29, UBALD2, NME6, WHRN, GPR83, KIF2A, ZGPAT,
MYOM2, ATP11C, BCL9, IL27RA, PRPF3, HLA-DPA1, KAT6B, SETDB1, IFNAR1, SEC24C, IGLV5-45, DCAF8, RSPH4A, MRPL9, CEACAM21, C21orf91, RUFY3, PANX1, EYA2, LOC285692, ATF6, COP1, PEX11B, LEFTY2, IRF1,
CLECL1, ZNF626, DDOST, MAP3K7, CBX3P2, ITIH4, ADAM29, CD3E, PRUNE1, ALDH16A1, SLC13A2, GDAP2, DLEC1, POC1A, CFAP54, IMPG1, SNX27, LVRN, TNFRSF17, TINF2, SLC12A3, MAPKAPK5, SLC10A1, PSMA8, PAQR6,
UCMA, WDR64, PALB2, DDX53, LAX1, ADRA2B, RNASE11, NDST2, MYOD1, LOC339975, IRF4, ZIM2, MZB1

Low expression (176):
OCRL, PHOX2B, BIRC2, PPME1, TMEM123, STAM, CFAP161, MID1IP1, CDCA7, AAMDC, ARL2, AHCYL1, DNMBP, ARPC1A, NDP, IGHV4-34, TMEM51, ZMAT3, TNRC18, DCUN1D5, WDR47, VPS4A, TNIP3, CATSPERB, MAPK8IP2,
DNAJA2, CES2, HSBP1, CDKN2C, NXN, ZBED11, LIMA1, UBE2L3, LDB3, RHBDL1, ABCD3, IL1RAPL2, PC, USP33, RBBP8NL, SMIM5, TIPARP, COG4, AGR3, UCHL3, ACER3, SIRT2, FAF1, ACSL3, CHD3,
EIF4E2, OR7A17, DISP2, FAM8A1, PLEKHA1, PLPPR2, PPIA, MUC12, CZIB, ATP5PB, MOGAT3, POLR2C, SNU13, SCP2, RTL6, AGL, MAP3K20-AS1, LOC100630918, RTL10, ZDHHC7, KRT31, MIER1, ERFE, DCTN2, DEK,
MZT2B, TANGO2, MYT1, RALB, WFDC11, CHST4, CHMP1A, GPSM2, MAB21L1, SERPINI2, HBM, KCNF1, ANKRD54, CPNE2, HUWE1, TMTC3, B3GNT1, AMFR, SELENON, RAB18, TMEM44, SARS1, PSRC1, CYB5R5, YPEL4,
DRD5, COTL1, SLC17A1, RAC1, MMADHC, KIF5B, SERPINB6, ZYG11B, NPHP3-AS1, APLNR, PHOSPHO1, ZFP69B, PACSIN2, SGSM3, LOC100506530, TSEN34, HS2ST1, TLL2, SPECC1L, EXT2, SH3GL1, C11orf58, PCDHGA11, GLYATL1, LDLR,
NPTX1, MRFAP1, KCTD10, PMCHL2, MYO1A, CTF1, ZBTB32, CTTN, DYNC1LI2, MAST2, CRK, CYB5R3, DYSF, EZHIP, COX7A1, ELOVL1, EEF1AKMT3, CFAP20, PSMD5, SAYSD1, CPT1C, ACTN4, RNF216, ALOX12, COMT,
TRIOBP, ST13, ROPN1L, PKN2, PLEKHA5, RCOR2, SLC6A6, IRS2, TOB2, TSPAN6, PIMREG, COLEC12, TCF7L2, SERPINB12, CAMTA2, CLPB, SELENOF, GPR161, SRSF11, ZCCHC14, BPIFB1, EI24, C3orf49, ATP12A, SARNP,
GNG12

Gene set: KMS20
cell line derived from haematopoietic_and_lymphoid_tissue (Cancer Cell Line Encyclopedia)
